competitive fitness: increased (ethanol) (part 2 of 2)
Saccharomyces cerevisiae S288C, Saccharomyces Genome Database phenotype annotations

Parent terms: is a competitive fitness: increased

Genes whose perturbation gives this phenotype, continued:
- PHO89: null, homozygous diploid, competitive growth PMID:23103169
- PIG1: null, homozygous diploid, competitive growth PMID:23103169
- PIG2: null, homozygous diploid, competitive growth PMID:23103169
- PIM1: null, homozygous diploid, competitive growth PMID:23103169
- PIN4: null, homozygous diploid, competitive growth PMID:23103169
- PKP2: null, homozygous diploid, competitive growth PMID:23103169
- PMA2: null, homozygous diploid, competitive growth PMID:23103169
- PMS1: null, homozygous diploid, competitive growth PMID:23103169
- PNC1: null, homozygous diploid, competitive growth PMID:23103169
- PNS1: null, homozygous diploid, competitive growth PMID:23103169
- POT1: null, homozygous diploid, competitive growth PMID:23103169
- PPT1: null, homozygous diploid, competitive growth PMID:23103169
- PRD1: null, homozygous diploid, competitive growth PMID:23103169
- PRK1: null, homozygous diploid, competitive growth PMID:23103169
- PRM7: null, homozygous diploid, competitive growth PMID:23103169
- PRM8: null, homozygous diploid, competitive growth PMID:23103169
- PRO2: null, homozygous diploid, competitive growth PMID:23103169
- PRX1: null, homozygous diploid, competitive growth PMID:23103169
- PSR1: null, homozygous diploid, competitive growth PMID:23103169
- PSY1: null, homozygous diploid, competitive growth PMID:23103169
- PSY3: null, homozygous diploid, competitive growth PMID:23103169
- PTC4: null, homozygous diploid, competitive growth PMID:23103169
- PTC6: null, homozygous diploid, competitive growth PMID:23103169
- PUF2: null, homozygous diploid, competitive growth PMID:23103169
- PUN1: null, homozygous diploid, competitive growth PMID:23103169
- RAD16: null, homozygous diploid, competitive growth PMID:23103169
- RAD2: null, homozygous diploid, competitive growth PMID:23103169
- RAD30: null, homozygous diploid, competitive growth PMID:23103169
- RAD59: null, homozygous diploid, competitive growth PMID:23103169
- RBS1: null, homozygous diploid, competitive growth PMID:23103169
- RCI37: null, homozygous diploid, competitive growth PMID:23103169
- RCM1: null, homozygous diploid, competitive growth PMID:23103169
- RED1: null, homozygous diploid, competitive growth PMID:23103169
- REE1 (Ree1p): null, homozygous diploid, competitive growth PMID:23103169
- REV3: null, homozygous diploid, competitive growth PMID:23103169
- REV7: null, homozygous diploid, competitive growth PMID:23103169
- RGI2: null, homozygous diploid, competitive growth PMID:23103169
- RGS2: null, homozygous diploid, competitive growth PMID:23103169
- RHB1 (putative GTPase RHB1): null, homozygous diploid, competitive growth PMID:23103169
- RIM15: null, homozygous diploid, competitive growth PMID:23103169
- RNH1: null, homozygous diploid, competitive growth PMID:23103169
- RNH70: null, homozygous diploid, competitive growth PMID:23103169
- RNQ1 (prion domain-containing protein RNQ1): null, homozygous diploid, competitive growth PMID:23103169
- RNR3: null, homozygous diploid, competitive growth PMID:23103169
- RNY1: null, homozygous diploid, competitive growth PMID:23103169
- ROM1: null, homozygous diploid, competitive growth PMID:23103169
- ROQ1: null, homozygous diploid, competitive growth PMID:23103169
- RPA14: null, homozygous diploid, competitive growth PMID:23103169
- RPA34: null, homozygous diploid, competitive growth PMID:23103169
- RPI1: null, homozygous diploid, competitive growth PMID:23103169
- RPL16A: null, homozygous diploid, competitive growth PMID:23103169
- RPL38: null, homozygous diploid, competitive growth PMID:23103169
- RPL41B: null, homozygous diploid, competitive growth PMID:23103169
- RPN14 (Rpn14p): null, homozygous diploid, competitive growth PMID:23103169
- RPN4: null, homozygous diploid, competitive growth PMID:23103169
- RPS17B: null, homozygous diploid, competitive growth PMID:23103169
- RPS1A: null, homozygous diploid, competitive growth PMID:23103169
- RPS24B: null, homozygous diploid, competitive growth PMID:23103169
- RPS28A: null, homozygous diploid, competitive growth PMID:23103169
- RRM3: null, homozygous diploid, competitive growth PMID:23103169
- RRT1: null, homozygous diploid, competitive growth PMID:23103169
- RRT16: null, homozygous diploid, competitive growth PMID:23103169
- RSB1: null, homozygous diploid, competitive growth PMID:23103169
- RSF1: null, homozygous diploid, competitive growth PMID:23103169
- RTC4: null, homozygous diploid, competitive growth PMID:23103169
- RTK1: null, homozygous diploid, competitive growth PMID:23103169
- RTN1: null, homozygous diploid, competitive growth PMID:23103169
- RTT103 (Rtt103p): null, homozygous diploid, competitive growth PMID:23103169
- RTT107: null, homozygous diploid, competitive growth PMID:23103169
- RUP1: null, homozygous diploid, competitive growth PMID:23103169
- SAK1: null, homozygous diploid, competitive growth PMID:23103169
- SAL1: null, homozygous diploid, competitive growth PMID:23103169
- SAN1: null, homozygous diploid, competitive growth PMID:23103169
- SAP4: null, homozygous diploid, competitive growth PMID:23103169
- SAT4: null, homozygous diploid, competitive growth PMID:23103169
- SBE22: null, homozygous diploid, competitive growth PMID:23103169
- SCM4: null, homozygous diploid, competitive growth PMID:23103169
- SCS3: null, homozygous diploid, competitive growth PMID:23103169
- SCW11: null, homozygous diploid, competitive growth PMID:23103169
- SEC28: null, homozygous diploid, competitive growth PMID:23103169
- SET3: null, homozygous diploid, competitive growth PMID:23103169
- SET6: null, homozygous diploid, competitive growth PMID:23103169
- SGF11: null, homozygous diploid, competitive growth PMID:23103169
- SHH3: null, homozygous diploid, competitive growth PMID:23103169
- SIF2: null, homozygous diploid, competitive growth PMID:23103169
- SIP18: null, homozygous diploid, competitive growth PMID:23103169
- SIP5: null, homozygous diploid, competitive growth PMID:23103169
- SIZ1 (SUMO ligase SIZ1): null, homozygous diploid, competitive growth PMID:23103169
- SKA1 (Ska1p): null, homozygous diploid, competitive growth PMID:23103169
- SKG3: null, homozygous diploid, competitive growth PMID:23103169
- SLC1: null, homozygous diploid, competitive growth PMID:23103169
- SLK19: null, homozygous diploid, competitive growth PMID:23103169
- SLM1 (phosphatidylinositol 4,5-bisphosphate-binding protein): null, homozygous diploid, competitive growth PMID:23103169
- SLX1: null, homozygous diploid, competitive growth PMID:23103169
- SLX9: null, homozygous diploid, competitive growth PMID:23103169
- SLY41: null, homozygous diploid, competitive growth PMID:23103169
- SLZ1 (Slz1p): null, homozygous diploid, competitive growth PMID:23103169
- SMF2 (divalent metal ion transporter SMF2): null, homozygous diploid, competitive growth PMID:23103169
- SMT1: null, homozygous diploid, competitive growth PMID:23103169
- SMU2: null, homozygous diploid, competitive growth PMID:23103169
- SMY2: null, homozygous diploid, competitive growth PMID:23103169
- SND3: null, homozygous diploid, competitive growth PMID:23103169
- SNF11: null, homozygous diploid, competitive growth PMID:23103169
- SNL1: null, homozygous diploid, competitive growth PMID:23103169
- SNT1: null, homozygous diploid, competitive growth PMID:23103169
- SOL2: null, homozygous diploid, competitive growth PMID:23103169
- SPG5: null, homozygous diploid, competitive growth PMID:23103169
- SPO16: null, homozygous diploid, competitive growth PMID:23103169
- SPO22: null, homozygous diploid, competitive growth PMID:23103169
- SPO23: null, homozygous diploid, competitive growth PMID:23103169
- SPS100: null, homozygous diploid, competitive growth PMID:23103169
- SQS1: null, homozygous diploid, competitive growth PMID:23103169
- SRF1: null, homozygous diploid, competitive growth PMID:23103169
- SRO9 (Sro9p): null, homozygous diploid, competitive growth PMID:23103169
- SRT1: null, homozygous diploid, competitive growth PMID:23103169
- SSA3 (Hsp70 family ATPase SSA3): null, homozygous diploid, competitive growth PMID:23103169
- SSE2: null, homozygous diploid, competitive growth PMID:23103169
- SSK1: null, homozygous diploid, competitive growth PMID:23103169
- SSK2: null, homozygous diploid, competitive growth PMID:23103169
- STE24: null, homozygous diploid, competitive growth PMID:23103169
- STI1 (Hsp90 cochaperone STI1): null, homozygous diploid, competitive growth PMID:23103169
- STP1: null, homozygous diploid, competitive growth PMID:23103169
- SUR2: null, homozygous diploid, competitive growth PMID:23103169
- SWC5: null, homozygous diploid, competitive growth PMID:23103169
- SWE1: null, homozygous diploid, competitive growth PMID:23103169
- SWM1: null, homozygous diploid, competitive growth PMID:23103169
- SYH1: null, homozygous diploid, competitive growth PMID:23103169
- SYN8: null, homozygous diploid, competitive growth PMID:23103169
- SYP1 (Syp1p): null, homozygous diploid, competitive growth PMID:23103169
- TDA10: null, homozygous diploid, competitive growth PMID:23103169
- TDA7: null, homozygous diploid, competitive growth PMID:23103169
- TDA8: null, homozygous diploid, competitive growth PMID:23103169
- TDA9: null, homozygous diploid, competitive growth PMID:23103169
- TDH2: null, homozygous diploid, competitive growth PMID:23103169
- TEL1: null, homozygous diploid, competitive growth PMID:23103169
- TEP1: null, homozygous diploid, competitive growth PMID:23103169
- TGL5: null, homozygous diploid, competitive growth PMID:23103169
- THI4: null, homozygous diploid, competitive growth PMID:23103169
- THI72: null, homozygous diploid, competitive growth PMID:23103169
- THI73: null, homozygous diploid, competitive growth PMID:23103169
- THO1: null, homozygous diploid, competitive growth PMID:23103169
- TIF4632 (translation initiation factor eIF4G): null, homozygous diploid, competitive growth PMID:23103169
- TIM21: null, homozygous diploid, competitive growth PMID:23103169
- TIR3: null, homozygous diploid, competitive growth PMID:23103169
- TIS11: null, homozygous diploid, competitive growth PMID:23103169
- TLD1: null, homozygous diploid, competitive growth PMID:23103169
- TMA108: null, homozygous diploid, competitive growth PMID:23103169
- TMA7: null, homozygous diploid, competitive growth PMID:23103169
- TMC1: null, homozygous diploid, competitive growth PMID:23103169
- TOD6: null, homozygous diploid, competitive growth PMID:23103169
- TOM1 (E3 ubiquitin-protein ligase TOM1): null, homozygous diploid, competitive growth PMID:23103169
- TOS7 (Tos7p): null, homozygous diploid, competitive growth PMID:23103169
- TPK1: null, homozygous diploid, competitive growth PMID:23103169
- TPK2: null, homozygous diploid, competitive growth PMID:23103169
- TPM2: null, homozygous diploid, competitive growth PMID:23103169
- TPO3: null, homozygous diploid, competitive growth PMID:23103169
- TPP1: null, homozygous diploid, competitive growth PMID:23103169
- TRE1: null, homozygous diploid, competitive growth PMID:23103169
- TRI1: null, homozygous diploid, competitive growth PMID:23103169
- TRK1: null, homozygous diploid, competitive growth PMID:23103169
- TRM12: null, homozygous diploid, competitive growth PMID:23103169
- TRM3: null, homozygous diploid, competitive growth PMID:23103169
- TSR3: null, homozygous diploid, competitive growth PMID:23103169
- TUL1: null, homozygous diploid, competitive growth PMID:23103169
- TWF1 (twinfilin TWF1): null, homozygous diploid, competitive growth PMID:23103169
- TYW3: null, homozygous diploid, competitive growth PMID:23103169
- UBC11: null, homozygous diploid, competitive growth PMID:23103169
- UBP1: null, homozygous diploid, competitive growth PMID:23103169
- UBP14: null, homozygous diploid, competitive growth PMID:23103169
- UBP6: null, homozygous diploid, competitive growth PMID:23103169
- UBP8: null, homozygous diploid, competitive growth PMID:23103169
- UBX3: null, homozygous diploid, competitive growth PMID:23103169
- UFD4 (putative ubiquitin-protein ligase UFD4): null, homozygous diploid, competitive growth PMID:23103169
- UGA2: null, homozygous diploid, competitive growth PMID:23103169
- UGA3: null, homozygous diploid, competitive growth PMID:23103169
- UIP4: null, homozygous diploid, competitive growth PMID:23103169
- ULS1: null, homozygous diploid, competitive growth PMID:23103169
- UNG1: null, homozygous diploid, competitive growth PMID:23103169
- VAC17: null, homozygous diploid, competitive growth PMID:23103169
- VBA2 (Vba2p): null, homozygous diploid, competitive growth PMID:23103169
- VFA1: null, homozygous diploid, competitive growth PMID:23103169
- VHR1: null, homozygous diploid, competitive growth PMID:23103169
- VHS2: null, homozygous diploid, competitive growth PMID:23103169
- VID22: null, homozygous diploid, competitive growth PMID:23103169
- VPS501: null, homozygous diploid, competitive growth PMID:23103169
- VTA1: null, homozygous diploid, competitive growth PMID:23103169
- VTC1: null, homozygous diploid, competitive growth PMID:23103169
- WHI2: null, homozygous diploid, competitive growth PMID:23103169
- WSC2: null, homozygous diploid, competitive growth PMID:23103169
- XBP1: null, homozygous diploid, competitive growth PMID:23103169
- YAF9: null, homozygous diploid, competitive growth PMID:23103169
- YAK1: null, homozygous diploid, competitive growth PMID:23103169
- YAL042C-A: null, homozygous diploid, competitive growth PMID:23103169
- YAP1: null, homozygous diploid, competitive growth PMID:23103169
- YAP6: null, homozygous diploid, competitive growth PMID:23103169
- YBL028C: null, homozygous diploid, competitive growth PMID:23103169
- YBL070C: null, homozygous diploid, competitive growth PMID:23103169
- YBL094C: null, homozygous diploid, competitive growth PMID:23103169
- YBP1: null, homozygous diploid, competitive growth PMID:23103169
- YBR013C: null, homozygous diploid, competitive growth PMID:23103169
- YBR032W: null, homozygous diploid, competitive growth PMID:23103169
- YBR051W: null, homozygous diploid, competitive growth PMID:23103169
- YBR071W: null, homozygous diploid, competitive growth PMID:23103169
- YBR134W: null, homozygous diploid, competitive growth PMID:23103169
- YBR277C: null, homozygous diploid, competitive growth PMID:23103169
- YCL023C: null, homozygous diploid, competitive growth PMID:23103169
- YCL046W: null, homozygous diploid, competitive growth PMID:23103169
- YCL076W: null, homozygous diploid, competitive growth PMID:23103169
- YCR001W: null, homozygous diploid, competitive growth PMID:23103169
- YCR022C (uncharacterized protein): null, homozygous diploid, competitive growth PMID:23103169
- YCR023C: null, homozygous diploid, competitive growth PMID:23103169
- YCR025C: null, homozygous diploid, competitive growth PMID:23103169
- YCR043C: null, homozygous diploid, competitive growth PMID:23103169
- YCR049C: null, homozygous diploid, competitive growth PMID:23103169
- YCR085W: null, homozygous diploid, competitive growth PMID:23103169
- YDL009C: null, homozygous diploid, competitive growth PMID:23103169
- YDL012C: null, homozygous diploid, competitive growth PMID:23103169
- YDL023C: null, homozygous diploid, competitive growth PMID:23103169
- YDL026W: null, homozygous diploid, competitive growth PMID:23103169
- YDL034W: null, homozygous diploid, competitive growth PMID:23103169
- YDL050C: null, homozygous diploid, competitive growth PMID:23103169
- YDL071C: null, homozygous diploid, competitive growth PMID:23103169
- YDL094C: null, homozygous diploid, competitive growth PMID:23103169
- YDL114W: null, homozygous diploid, competitive growth PMID:23103169
- YDL177C (uncharacterized protein): null, homozygous diploid, competitive growth PMID:23103169
- YDL187C: null, homozygous diploid, competitive growth PMID:23103169
- YDR154C: null, homozygous diploid, competitive growth PMID:23103169
- YDR215C: null, homozygous diploid, competitive growth PMID:23103169
- YDR239C: null, homozygous diploid, competitive growth PMID:23103169
- YDR445C: null, homozygous diploid, competitive growth PMID:23103169
- YDR521W: null, homozygous diploid, competitive growth PMID:23103169
- YEF1 (NADH/NAD(+) kinase): null, homozygous diploid, competitive growth PMID:23103169
- YEL1: null, homozygous diploid, competitive growth PMID:23103169
- YER119C-A: null, homozygous diploid, competitive growth PMID:23103169
- YER121W: null, homozygous diploid, competitive growth PMID:23103169
- YER181C: null, homozygous diploid, competitive growth PMID:23103169
- YET2: null, homozygous diploid, competitive growth PMID:23103169
- YFL013W-A: null, homozygous diploid, competitive growth PMID:23103169
- YFT2: null, homozygous diploid, competitive growth PMID:23103169
- YGL039W: null, homozygous diploid, competitive growth PMID:23103169
- YGL081W: null, homozygous diploid, competitive growth PMID:23103169
- YGR022C: null, homozygous diploid, competitive growth PMID:23103169
- YGR050C: null, homozygous diploid, competitive growth PMID:23103169
- YGR067C: null, homozygous diploid, competitive growth PMID:23103169
- YGR069W: null, homozygous diploid, competitive growth PMID:23103169
- YGR079W: null, homozygous diploid, competitive growth PMID:23103169
- YGR122C-A: null, homozygous diploid, competitive growth PMID:23103169
- YGR226C: null, homozygous diploid, competitive growth PMID:23103169
- YGR237C (uncharacterized protein): null, homozygous diploid, competitive growth PMID:23103169
- YGR266W: null, homozygous diploid, competitive growth PMID:23103169
- YHM2: null, homozygous diploid, competitive growth PMID:23103169
- YHR078W: null, homozygous diploid, competitive growth PMID:23103169
- YHR140W: null, homozygous diploid, competitive growth PMID:23103169
- YHS7: null, homozygous diploid, competitive growth PMID:23103169
- YIA6: null, homozygous diploid, competitive growth PMID:23103169
- YIH1: null, homozygous diploid, competitive growth PMID:23103169
- YIL001W: null, homozygous diploid, competitive growth PMID:23103169
- YIL028W: null, homozygous diploid, competitive growth PMID:23103169
- YIL032C: null, homozygous diploid, competitive growth PMID:23103169
- YIL055C: null, homozygous diploid, competitive growth PMID:23103169
- YIL059C: null, homozygous diploid, competitive growth PMID:23103169
- YIL092W: null, homozygous diploid, competitive growth PMID:23103169
- YIL165C: null, homozygous diploid, competitive growth PMID:23103169
- YJL067W: null, homozygous diploid, competitive growth PMID:23103169
- YJL135W: null, homozygous diploid, competitive growth PMID:23103169
- YJL150W: null, homozygous diploid, competitive growth PMID:23103169
- YJL182C: null, homozygous diploid, competitive growth PMID:23103169
- YJL215C: null, homozygous diploid, competitive growth PMID:23103169
- YJL218W: null, homozygous diploid, competitive growth PMID:23103169
- YJR026W: null, homozygous diploid, competitive growth PMID:23103169
- YJR038C: null, homozygous diploid, competitive growth PMID:23103169
- YJR056C: null, homozygous diploid, competitive growth PMID:23103169
- YJR128W: null, homozygous diploid, competitive growth PMID:23103169
- YKE4: null, homozygous diploid, competitive growth PMID:23103169
- YKL033W-A: null, homozygous diploid, competitive growth PMID:23103169
- YKL053W: null, homozygous diploid, competitive growth PMID:23103169
- YKR047W: null, homozygous diploid, competitive growth PMID:23103169
- YKR073C: null, homozygous diploid, competitive growth PMID:23103169
- YKU80: null, homozygous diploid, competitive growth PMID:23103169
- YLF2: null, homozygous diploid, competitive growth PMID:23103169
- YLH47: null, homozygous diploid, competitive growth PMID:23103169
- YLR124W: null, homozygous diploid, competitive growth PMID:23103169
- YLR217W: null, homozygous diploid, competitive growth PMID:23103169
- YLR374C: null, homozygous diploid, competitive growth PMID:23103169
- YMD8: null, homozygous diploid, competitive growth PMID:23103169
- YML018C: null, homozygous diploid, competitive growth PMID:23103169
- YML034C-A: null, homozygous diploid, competitive growth PMID:23103169
- YML057C-A: null, homozygous diploid, competitive growth PMID:23103169
- YML082W: null, homozygous diploid, competitive growth PMID:23103169
- YML116W-A: null, homozygous diploid, competitive growth PMID:23103169
- YMR075C-A: null, homozygous diploid, competitive growth PMID:23103169
- YMR253C (uncharacterized protein): null, homozygous diploid, competitive growth PMID:23103169
- YND1: null, homozygous diploid, competitive growth PMID:23103169
- YNL011C: null, homozygous diploid, competitive growth PMID:23103169
- YNL013C: null, homozygous diploid, competitive growth PMID:23103169
- YNL115C (uncharacterized protein): null, homozygous diploid, competitive growth PMID:23103169
- YNL134C: null, homozygous diploid, competitive growth PMID:23103169
- YNL146W: null, homozygous diploid, competitive growth PMID:23103169
- YNL205C: null, homozygous diploid, competitive growth PMID:23103169
- YNL324W: null, homozygous diploid, competitive growth PMID:23103169
- YOL085C (uncharacterized protein): null, homozygous diploid, competitive growth PMID:23103169
- YOR041C: null, homozygous diploid, competitive growth PMID:23103169
- YOR062C: null, homozygous diploid, competitive growth PMID:23103169
- YOR097C: null, homozygous diploid, competitive growth PMID:23103169
- YOR186W: null, homozygous diploid, competitive growth PMID:23103169
- YOR342C: null, homozygous diploid, competitive growth PMID:23103169
- YOR364W: null, homozygous diploid, competitive growth PMID:23103169
- YOR376W: null, homozygous diploid, competitive growth PMID:23103169
- YPL113C: null, homozygous diploid, competitive growth PMID:23103169
- YPL247C: null, homozygous diploid, competitive growth PMID:23103169
- YPR012W: null, homozygous diploid, competitive growth PMID:23103169
- YPR092W: null, homozygous diploid, competitive growth PMID:23103169
- YPR146C: null, homozygous diploid, competitive growth PMID:23103169
- YPT10: null, homozygous diploid, competitive growth PMID:23103169
- YSW1: null, homozygous diploid, competitive growth PMID:23103169
- ZIP1: null, homozygous diploid, competitive growth PMID:23103169
